Gene list: Thyrotropin deficiency isolated
Species: Homo sapiens
Database: Enrichr library Rare Diseases GeneRIF Gene Lists
Set type: genes associated with a disease
Resource: https://www.ncbi.nlm.nih.gov/gene/about-generif

Genes (40):
ANGPTL8, POU1F1, GNAS, CHD7, PGF, TBL1X, IGFBP3, TPO, PROP1, XKR4, TG, FLT1, OTX2, IYD, SLC26A4, ADA, MC2R, STAT3, FOXE1, PAX8, FOXP3, TSHR, EZH2, IGF1, DUOX2,
IGSF1, EIF2AK3, SLC16A2, HLA-A, TRH, HLA-B, TRHR, NT5E, CGA, VDR, NKX2-1, ENTPD1, LINC01602, TSHB, GH1
